# negative regulation of cellulose biosynthetic process

Organism: Arabidopsis thaliana
Source: Gene Ontology annotations
Aspect: biological process
Evidence codes: IBA biological aspect of ancestor; IGI genetic interaction; IMP mutant phenotype

Any process that stops, prevents or reduces the frequency, rate or extent of cellulose biosynthetic process.

Genes annotated directly (3):
- AT1G16860 (Ubiquitin-specific protease family C19-related protein): involved in, IGI with AT1G78880 PMID:30245104; IBA
- AT1G78880 (Ubiquitin-specific protease family C19-related protein): involved in, IGI with AT1G16860 PMID:30245104; IBA
- FKF1 (flavin-binding, kelch repeat, f box 1): acts upstream of or within, IMP PMID:31221729

Identifier: GO:2001007
Synonyms: negative regulation of cellulose anabolism; negative regulation of cellulose biosynthesis; negative regulation of cellulose formation; negative regulation of cellulose synthesis
Parent terms: is a negative regulation of macromolecule biosynthetic process; is a negative regulation of carbohydrate metabolic process; is a regulation of cellulose biosynthetic process
Regulates: negatively regulates cellulose biosynthetic process
